Organism: Homo sapiens
Source: Rat Genome Database disease ontology annotations
Evidence codes: IAGP association of genotype and phenotype

Genes annotated directly (1):
- EIF4A2 (eukaryotic translation initiation factor 4A2): IAGP from ClinVar; IAGP from OMIM; IAGP from ClinVar PMID:25741868

Disease: neurodevelopmental disorder with hypotonia and speech delay
A syndrome characterized by global developmental delay, impaired intellectual development with poor or absent speech, and fine and gross motor delay that has material basis in heterozygous or compound heterozygous mutation in the EIF4A2 gene on chromosome 3q27.3.
Identifier: DOID:0070512
Synonyms: NEDHSS; NEURODEVELOPMENTAL DISORDER WITH HYPOTONIA AND SPEECH DELAY, WITH OR WITHOUT SEIZURES
Parent terms: is a autosomal genetic disease; is a epilepsy; is a syndrome; is a Neurodevelopmental Disorders
